Gene list: Cholesterol-ester transfer protein deficiency ORPHA:79506
Species: Homo sapiens
Database: Enrichr library Orphanet Augmented 2021
Set type: genes associated with a disease
Resource: http://www.orphadata.org/

Genes (102):
- HP (haptoglobin)
- UGT2A3 (UDP glucuronosyltransferase family 2 member A3)
- AMBP (alpha-1-microglobulin/bikunin precursor)
- AKR1C4 (aldo-keto reductase family 1 member C4)
- C8B (complement C8 beta chain)
- FGB (fibrinogen beta chain)
- GBA3 (glucosylceramidase beta 3 (gene/pseudogene))
- C4BPA (complement component 4 binding protein alpha)
- CYP3A4 (cytochrome P450 family 3 subfamily A member 4)
- SULT2A1 (sulfotransferase family 2A member 1)
- SERPINF2 (serpin family F member 2)
- AGXT (alanine--glyoxylate aminotransferase)
- FABP1 (fatty acid binding protein 1)
- PRAP1 (proline rich acidic protein 1)
- UGT2B4 (UDP glucuronosyltransferase family 2 member B4)
- PGLYRP2 (peptidoglycan recognition protein 2)
- ITIH3 (inter-alpha-trypsin inhibitor heavy chain 3)
- C3P1 (complement 3 precursor pseudogene)
- SERPINA6 (serpin family A member 6)
- ALDOB (aldolase, fructose-bisphosphate B)
- AGXT2 (alanine--glyoxylate aminotransferase 2)
- CETP (cholesteryl ester transfer protein)
- G6PC1 (glucose-6-phosphatase catalytic subunit 1)
- SMLR1 (small leucine rich protein 1)
- F9 (coagulation factor IX)
- NR1I2 (nuclear receptor subfamily 1 group I member 2)
- ORM1 (orosomucoid 1)
- TMEM82 (transmembrane protein 82)
- APOH (apolipoprotein H)
- AHSG (alpha 2-HS glycoprotein)
- SLC39A5 (solute carrier family 39 member 5)
- ITIH2 (inter-alpha-trypsin inhibitor heavy chain 2)
- ALB (albumin)
- FMO5 (flavin containing dimethylaniline monoxygenase 5)
- LIPC (lipase C, hepatic type)
- FGA (fibrinogen alpha chain)
- MBL2 (mannose binding lectin 2)
- CFHR2 (complement factor H related 2)
- SERPINA4 (serpin family A member 4)
- TM4SF5 (transmembrane 4 L six family member 5)
- OTC (ornithine transcarbamylase)
- UGT2B27P (UDP glucuronosyltransferase family 2 member B27, pseudogene)
- SERPINC1 (serpin family C member 1)
- SLC25A47 (solute carrier family 25 member 47)
- APOC3 (apolipoprotein C3)
- PLG (plasminogen)
- SLC2A2 (solute carrier family 2 member 2)
- F2 (coagulation factor II, thrombin)
- UGT2B10 (UDP glucuronosyltransferase family 2 member B10)
- ABCG8 (ATP binding cassette subfamily G member 8)
- F11 (coagulation factor XI)
- PRODH2 (proline dehydrogenase 2)
- ORM2 (orosomucoid 2)
- OIT3 (oncoprotein induced transcript 3)
- A1CF (APOBEC1 complementation factor)
- HAO2 (hydroxyacid oxidase 2)
- GC (GC vitamin D binding protein)
- SERPINA1 (serpin family A member 1)
- FGG (fibrinogen gamma chain)
- SERPINA11 (serpin family A member 11)
- MOGAT2 (monoacylglycerol O-acyltransferase 2)
- SLC17A3 (solute carrier family 17 member 3)
- CIDEB (cell death inducing DFFA like effector b)
- F13B (coagulation factor XIII B chain)
- CPN1 (carboxypeptidase N subunit 1)
- C8A (complement C8 alpha chain)
- ITIH1 (inter-alpha-trypsin inhibitor heavy chain 1)
- APOA2 (apolipoprotein A2)
- SERPINA7 (serpin family A member 7)
- APOA5 (apolipoprotein A5)
- UROC1 (urocanate hydratase 1)
- APOB (apolipoprotein B)
- SLC17A2 (solute carrier family 17 member 2)
- CRP (C-reactive protein)
- AFM (afamin)
- ASGR2 (asialoglycoprotein receptor 2)
- CYP4F2 (cytochrome P450 family 4 subfamily F member 2)
- C3orf85 (chromosome 3 open reading frame 85)
- ABCG5 (ATP binding cassette subfamily G member 5)
- SLC28A1 (solute carrier family 28 member 1)
- NR0B2 (nuclear receptor subfamily 0 group B member 2)
- APOA4 (apolipoprotein A4)
- CREB3L3 (cAMP responsive element binding protein 3 like 3)
- SLC22A7 (solute carrier family 22 member 7)
- HPR (haptoglobin-related protein)
- APCS (amyloid P component, serum)
- SLC17A1 (solute carrier family 17 member 1)
- HAO1 (hydroxyacid oxidase 1)
- ENPP7 (ectonucleotide pyrophosphatase/phosphodiesterase 7)
- C2 (complement C2)
- CFHR5 (complement factor H related 5)
- KNG1 (kininogen 1)
- CCND2P1 (cyclin D2 pseudogene 1)
- PLA2G12B (phospholipase A2 group XIIB)
- HGD (homogentisate 1,2-dioxygenase)
- C9 (complement C9)
- HAAO (3-hydroxyanthranilate 3,4-dioxygenase)
- NAT8 (N-acetyltransferase 8 (putative))
- NR1H4 (nuclear receptor subfamily 1 group H member 4)
- APOA1 (apolipoprotein A1)
- SAA4 (serum amyloid A4, constitutive)
- XPNPEP2 (X-prolyl aminopeptidase 2)
